# pre-miRNA processing (GO:0031054)

Organism: Homo sapiens
Source: miEAA, GO Annotations indirect mature

microRNAs (680):
hsa-let-7a-3p, hsa-let-7a-5p, hsa-let-7b-5p, hsa-let-7c-5p, hsa-let-7d-5p, hsa-let-7e-5p, hsa-let-7f-5p, hsa-let-7g-5p, hsa-let-7i-5p, hsa-miR-1-3p, hsa-miR-100-3p, hsa-miR-100-5p, hsa-miR-101-3p, hsa-miR-103a-3p, hsa-miR-106a-3p, hsa-miR-106a-5p, hsa-miR-106b-5p, hsa-miR-107, hsa-miR-10b-3p, hsa-miR-1178-3p, hsa-miR-1184, hsa-miR-1193, hsa-miR-1207-5p, hsa-miR-122-5p, hsa-miR-1226-3p,
hsa-miR-1226-5p, hsa-miR-1237-3p, hsa-miR-124-3p, hsa-miR-1245a, hsa-miR-1248, hsa-miR-1249-5p, hsa-miR-1251-5p, hsa-miR-1255a, hsa-miR-1255b-5p, hsa-miR-125a-3p, hsa-miR-125a-5p, hsa-miR-125b-5p, hsa-miR-126-5p, hsa-miR-1263, hsa-miR-1273h-5p, hsa-miR-1275, hsa-miR-1277-5p, hsa-miR-128-3p, hsa-miR-1286, hsa-miR-129-5p, hsa-miR-1295a, hsa-miR-1298-3p, hsa-miR-1301-5p, hsa-miR-1304-3p, hsa-miR-1306-5p,
hsa-miR-130a-3p, hsa-miR-130b-3p, hsa-miR-132-3p, hsa-miR-1321, hsa-miR-1324, hsa-miR-1343-3p, hsa-miR-1343-5p, hsa-miR-137-3p, hsa-miR-138-5p, hsa-miR-140-5p, hsa-miR-143-5p, hsa-miR-144-3p, hsa-miR-145-3p, hsa-miR-1468-3p, hsa-miR-146b-5p, hsa-miR-148a-3p, hsa-miR-148b-3p, hsa-miR-149-3p, hsa-miR-149-5p, hsa-miR-150-5p, hsa-miR-151a-3p, hsa-miR-151a-5p, hsa-miR-152-3p, hsa-miR-1537-5p, hsa-miR-154-5p,
hsa-miR-155-5p, hsa-miR-15a-5p, hsa-miR-15b-5p, hsa-miR-16-2-3p, hsa-miR-16-5p, hsa-miR-17-5p, hsa-miR-181b-2-3p, hsa-miR-181b-3p, hsa-miR-1825, hsa-miR-1827, hsa-miR-184, hsa-miR-185-5p, hsa-miR-186-3p, hsa-miR-186-5p, hsa-miR-187-5p, hsa-miR-18a-3p, hsa-miR-18a-5p, hsa-miR-190a-3p, hsa-miR-1910-3p, hsa-miR-1911-5p, hsa-miR-192-3p, hsa-miR-192-5p, hsa-miR-193b-3p, hsa-miR-194-5p, hsa-miR-195-3p,
hsa-miR-195-5p, hsa-miR-196a-5p, hsa-miR-197-3p, hsa-miR-1976, hsa-miR-19a-3p, hsa-miR-19b-3p, hsa-miR-200a-3p, hsa-miR-203a-3p, hsa-miR-203b-3p, hsa-miR-204-3p, hsa-miR-204-5p, hsa-miR-205-3p, hsa-miR-20a-5p, hsa-miR-20b-5p, hsa-miR-21-5p, hsa-miR-211-5p, hsa-miR-2115-5p, hsa-miR-212-3p, hsa-miR-212-5p, hsa-miR-214-3p, hsa-miR-214-5p, hsa-miR-215-5p, hsa-miR-216b-5p, hsa-miR-218-5p, hsa-miR-219a-2-3p,
hsa-miR-219b-3p, hsa-miR-221-3p, hsa-miR-222-3p, hsa-miR-223-5p, hsa-miR-2277-3p, hsa-miR-2392, hsa-miR-23a-5p, hsa-miR-23b-5p, hsa-miR-24-3p, hsa-miR-2467-3p, hsa-miR-25-3p, hsa-miR-2681-5p, hsa-miR-2682-5p, hsa-miR-26a-5p, hsa-miR-26b-5p, hsa-miR-27a-3p, hsa-miR-27b-3p, hsa-miR-296-3p, hsa-miR-29a-3p, hsa-miR-29c-3p, hsa-miR-300, hsa-miR-301a-3p, hsa-miR-301b-3p, hsa-miR-302a-3p, hsa-miR-302b-3p,
hsa-miR-302c-3p, hsa-miR-302c-5p, hsa-miR-302d-3p, hsa-miR-302e, hsa-miR-302f, hsa-miR-30a-5p, hsa-miR-30b-3p, hsa-miR-30b-5p, hsa-miR-30c-5p, hsa-miR-30d-5p, hsa-miR-30e-5p, hsa-miR-31-3p, hsa-miR-31-5p, hsa-miR-3120-3p, hsa-miR-3121-3p, hsa-miR-3133, hsa-miR-3135b, hsa-miR-3144-5p, hsa-miR-3150a-3p, hsa-miR-3155a, hsa-miR-3155b, hsa-miR-3163, hsa-miR-3166, hsa-miR-3175, hsa-miR-3180-5p,
hsa-miR-3192-5p, hsa-miR-3197, hsa-miR-3201, hsa-miR-320a-3p, hsa-miR-320c, hsa-miR-323a-3p, hsa-miR-323a-5p, hsa-miR-324-5p, hsa-miR-325, hsa-miR-326, hsa-miR-328-3p, hsa-miR-329-3p, hsa-miR-330-3p, hsa-miR-335-5p, hsa-miR-33a-3p, hsa-miR-33a-5p, hsa-miR-33b-5p, hsa-miR-34a-5p, hsa-miR-34b-5p, hsa-miR-34c-3p, hsa-miR-3529-5p, hsa-miR-3605-5p, hsa-miR-3606-3p, hsa-miR-3609, hsa-miR-3613-3p,
hsa-miR-3616-3p, hsa-miR-3619-3p, hsa-miR-3619-5p, hsa-miR-362-3p, hsa-miR-3620-3p, hsa-miR-3649, hsa-miR-3652, hsa-miR-3660, hsa-miR-3663-5p, hsa-miR-3664-5p, hsa-miR-3666, hsa-miR-3672, hsa-miR-3678-3p, hsa-miR-3680-3p, hsa-miR-3689a-3p, hsa-miR-3689b-3p, hsa-miR-3689c, hsa-miR-369-3p, hsa-miR-3690, hsa-miR-3691-3p, hsa-miR-3692-5p, hsa-miR-370-3p, hsa-miR-372-3p, hsa-miR-373-3p, hsa-miR-374a-5p,
hsa-miR-374b-3p, hsa-miR-374b-5p, hsa-miR-376a-3p, hsa-miR-376a-5p, hsa-miR-377-5p, hsa-miR-378a-3p, hsa-miR-378a-5p, hsa-miR-379-5p, hsa-miR-380-5p, hsa-miR-381-3p, hsa-miR-382-3p, hsa-miR-382-5p, hsa-miR-383-3p, hsa-miR-3908, hsa-miR-3910, hsa-miR-3918, hsa-miR-3919, hsa-miR-3921, hsa-miR-3927-3p, hsa-miR-3928-3p, hsa-miR-3934-5p, hsa-miR-3940-5p, hsa-miR-3941, hsa-miR-3942-5p, hsa-miR-410-3p,
hsa-miR-411-5p, hsa-miR-412-3p, hsa-miR-421, hsa-miR-423-3p, hsa-miR-424-5p, hsa-miR-425-5p, hsa-miR-4252, hsa-miR-4256, hsa-miR-4263, hsa-miR-4266, hsa-miR-4270, hsa-miR-4272, hsa-miR-4279, hsa-miR-4282, hsa-miR-4284, hsa-miR-4294, hsa-miR-4295, hsa-miR-4306, hsa-miR-4308, hsa-miR-4312, hsa-miR-4314, hsa-miR-432-5p, hsa-miR-4328, hsa-miR-4420, hsa-miR-4430,
hsa-miR-4436b-3p, hsa-miR-4438, hsa-miR-4441, hsa-miR-4453, hsa-miR-4466, hsa-miR-4485-5p, hsa-miR-4495, hsa-miR-449b-3p, hsa-miR-449c-5p, hsa-miR-4505, hsa-miR-4507, hsa-miR-4509, hsa-miR-450b-5p, hsa-miR-4510, hsa-miR-4514, hsa-miR-4522, hsa-miR-4524a-3p, hsa-miR-4524b-3p, hsa-miR-4525, hsa-miR-4526, hsa-miR-4528, hsa-miR-4536-5p, hsa-miR-4538, hsa-miR-454-3p, hsa-miR-455-3p,
hsa-miR-455-5p, hsa-miR-4632-5p, hsa-miR-4634, hsa-miR-4635, hsa-miR-4639-3p, hsa-miR-4643, hsa-miR-4644, hsa-miR-4645-5p, hsa-miR-4646-5p, hsa-miR-4653-5p, hsa-miR-4659a-3p, hsa-miR-4659b-3p, hsa-miR-466, hsa-miR-4665-5p, hsa-miR-4666a-5p, hsa-miR-4666b, hsa-miR-4667-5p, hsa-miR-4668-3p, hsa-miR-4673, hsa-miR-4680-5p, hsa-miR-4682, hsa-miR-4684-5p, hsa-miR-4686, hsa-miR-4690-3p, hsa-miR-4690-5p,
hsa-miR-4692, hsa-miR-4695-5p, hsa-miR-4698, hsa-miR-4699-3p, hsa-miR-4700-5p, hsa-miR-4703-5p, hsa-miR-4705, hsa-miR-4714-5p, hsa-miR-4715-3p, hsa-miR-4716-3p, hsa-miR-4717-5p, hsa-miR-4718, hsa-miR-4719, hsa-miR-4721, hsa-miR-4722-3p, hsa-miR-4722-5p, hsa-miR-4723-5p, hsa-miR-4727-5p, hsa-miR-4728-5p, hsa-miR-4731-5p, hsa-miR-4739, hsa-miR-4740-3p, hsa-miR-4744, hsa-miR-4746-3p, hsa-miR-4755-5p,
hsa-miR-4756-3p, hsa-miR-4756-5p, hsa-miR-4757-5p, hsa-miR-4763-3p, hsa-miR-4766-3p, hsa-miR-4768-3p, hsa-miR-4769-3p, hsa-miR-4776-5p, hsa-miR-4777-3p, hsa-miR-4779, hsa-miR-4785, hsa-miR-4789-5p, hsa-miR-4791, hsa-miR-4794, hsa-miR-4795-3p, hsa-miR-4795-5p, hsa-miR-4796-3p, hsa-miR-4797-5p, hsa-miR-4799-5p, hsa-miR-4803, hsa-miR-484, hsa-miR-485-3p, hsa-miR-491-3p, hsa-miR-495-3p, hsa-miR-497-5p,
hsa-miR-498-5p, hsa-miR-4999-5p, hsa-miR-5000-5p, hsa-miR-5002-5p, hsa-miR-5003-3p, hsa-miR-5006-3p, hsa-miR-5007-3p, hsa-miR-5008-3p, hsa-miR-5010-5p, hsa-miR-5011-3p, hsa-miR-503-5p, hsa-miR-504-3p, hsa-miR-504-5p, hsa-miR-505-5p, hsa-miR-506-5p, hsa-miR-5089-5p, hsa-miR-5094, hsa-miR-510-3p, hsa-miR-512-3p, hsa-miR-513a-3p, hsa-miR-513b-3p, hsa-miR-513b-5p, hsa-miR-513c-3p, hsa-miR-516a-3p, hsa-miR-516b-3p,
hsa-miR-517-5p, hsa-miR-5187-5p, hsa-miR-5193, hsa-miR-519a-3p, hsa-miR-519b-3p, hsa-miR-519c-3p, hsa-miR-519d-3p, hsa-miR-520a-3p, hsa-miR-520a-5p, hsa-miR-520b-3p, hsa-miR-520c-3p, hsa-miR-520d-3p, hsa-miR-520d-5p, hsa-miR-520e-3p, hsa-miR-524-5p, hsa-miR-525-5p, hsa-miR-526b-3p, hsa-miR-539-3p, hsa-miR-541-3p, hsa-miR-542-5p, hsa-miR-545-3p, hsa-miR-548a-5p, hsa-miR-548ab, hsa-miR-548ad-5p, hsa-miR-548ae-5p,
hsa-miR-548ah-5p, hsa-miR-548aj-5p, hsa-miR-548ak, hsa-miR-548am-5p, hsa-miR-548an, hsa-miR-548ap-5p, hsa-miR-548aq-5p, hsa-miR-548ar-5p, hsa-miR-548as-5p, hsa-miR-548at-5p, hsa-miR-548au-5p, hsa-miR-548av-5p, hsa-miR-548aw, hsa-miR-548ay-5p, hsa-miR-548az-5p, hsa-miR-548b-5p, hsa-miR-548bb-5p, hsa-miR-548c-3p, hsa-miR-548c-5p, hsa-miR-548d-5p, hsa-miR-548e-5p, hsa-miR-548f-5p, hsa-miR-548g-5p, hsa-miR-548h-5p, hsa-miR-548i,
hsa-miR-548j-5p, hsa-miR-548k, hsa-miR-548l, hsa-miR-548n, hsa-miR-548o-5p, hsa-miR-548p, hsa-miR-548t-5p, hsa-miR-548v, hsa-miR-548w, hsa-miR-548x-5p, hsa-miR-548y, hsa-miR-551b-5p, hsa-miR-5571-5p, hsa-miR-5580-5p, hsa-miR-5582-5p, hsa-miR-5589-5p, hsa-miR-559, hsa-miR-561-5p, hsa-miR-563, hsa-miR-5681b, hsa-miR-5685, hsa-miR-5688, hsa-miR-5689, hsa-miR-5692a, hsa-miR-5692b,
hsa-miR-5692c, hsa-miR-5698, hsa-miR-5701, hsa-miR-576-3p, hsa-miR-576-5p, hsa-miR-578, hsa-miR-5787, hsa-miR-581, hsa-miR-582-5p, hsa-miR-583, hsa-miR-586, hsa-miR-590-5p, hsa-miR-602, hsa-miR-603, hsa-miR-605-3p, hsa-miR-6071, hsa-miR-6074, hsa-miR-6076, hsa-miR-6077, hsa-miR-6079, hsa-miR-6083, hsa-miR-6125, hsa-miR-6127, hsa-miR-6129, hsa-miR-6130,
hsa-miR-6131, hsa-miR-6132, hsa-miR-6133, hsa-miR-615-3p, hsa-miR-6165, hsa-miR-619-5p, hsa-miR-623, hsa-miR-624-3p, hsa-miR-625-5p, hsa-miR-627-5p, hsa-miR-628-3p, hsa-miR-629-5p, hsa-miR-640, hsa-miR-646, hsa-miR-6502-5p, hsa-miR-6504-3p, hsa-miR-6506-5p, hsa-miR-6507-5p, hsa-miR-651-3p, hsa-miR-6510-5p, hsa-miR-6511a-3p, hsa-miR-6511a-5p, hsa-miR-6511b-3p, hsa-miR-6511b-5p, hsa-miR-6513-3p,
hsa-miR-6514-3p, hsa-miR-652-3p, hsa-miR-654-5p, hsa-miR-658, hsa-miR-660-3p, hsa-miR-664a-5p, hsa-miR-671-5p, hsa-miR-6719-3p, hsa-miR-6727-3p, hsa-miR-6730-3p, hsa-miR-6731-5p, hsa-miR-6734-5p, hsa-miR-6735-5p, hsa-miR-6737-3p, hsa-miR-6742-3p, hsa-miR-6744-3p, hsa-miR-6747-3p, hsa-miR-675-5p, hsa-miR-6750-5p, hsa-miR-6751-5p, hsa-miR-6752-3p, hsa-miR-6754-3p, hsa-miR-6754-5p, hsa-miR-6755-3p, hsa-miR-6758-5p,
hsa-miR-6763-5p, hsa-miR-6765-5p, hsa-miR-6769a-5p, hsa-miR-6769b-5p, hsa-miR-6777-3p, hsa-miR-6777-5p, hsa-miR-6778-3p, hsa-miR-6779-5p, hsa-miR-6780a-5p, hsa-miR-6781-5p, hsa-miR-6782-3p, hsa-miR-6783-3p, hsa-miR-6785-5p, hsa-miR-6790-3p, hsa-miR-6791-3p, hsa-miR-6792-5p, hsa-miR-6793-3p, hsa-miR-6793-5p, hsa-miR-6794-3p, hsa-miR-6794-5p, hsa-miR-6795-5p, hsa-miR-6797-3p, hsa-miR-6797-5p, hsa-miR-6799-5p, hsa-miR-6800-5p,
hsa-miR-6803-5p, hsa-miR-6804-5p, hsa-miR-6807-5p, hsa-miR-6808-5p, hsa-miR-6811-3p, hsa-miR-6811-5p, hsa-miR-6817-5p, hsa-miR-6820-5p, hsa-miR-6821-3p, hsa-miR-6822-3p, hsa-miR-6822-5p, hsa-miR-6825-5p, hsa-miR-6827-5p, hsa-miR-6828-3p, hsa-miR-6828-5p, hsa-miR-6829-3p, hsa-miR-6831-5p, hsa-miR-6832-3p, hsa-miR-6834-3p, hsa-miR-6834-5p, hsa-miR-6836-5p, hsa-miR-6837-3p, hsa-miR-6838-5p, hsa-miR-6841-3p, hsa-miR-6842-3p,
hsa-miR-6843-3p, hsa-miR-6847-3p, hsa-miR-6848-3p, hsa-miR-6852-5p, hsa-miR-6856-3p, hsa-miR-6856-5p, hsa-miR-6864-3p, hsa-miR-6866-5p, hsa-miR-6868-3p, hsa-miR-6870-5p, hsa-miR-6871-5p, hsa-miR-6873-5p, hsa-miR-6875-3p, hsa-miR-6878-3p, hsa-miR-6878-5p, hsa-miR-6879-5p, hsa-miR-6883-5p, hsa-miR-6885-3p, hsa-miR-6887-3p, hsa-miR-6887-5p, hsa-miR-6889-3p, hsa-miR-6889-5p, hsa-miR-6890-3p, hsa-miR-6893-5p, hsa-miR-6894-5p,
hsa-miR-6895-5p, hsa-miR-7-1-3p, hsa-miR-7-2-3p, hsa-miR-7106-3p, hsa-miR-7106-5p, hsa-miR-7109-5p, hsa-miR-7111-5p, hsa-miR-7113-3p, hsa-miR-7151-3p, hsa-miR-7157-3p, hsa-miR-7158-3p, hsa-miR-7162-5p, hsa-miR-744-5p, hsa-miR-761, hsa-miR-764, hsa-miR-767-3p, hsa-miR-769-3p, hsa-miR-7843-5p, hsa-miR-7977, hsa-miR-802, hsa-miR-8054, hsa-miR-8055, hsa-miR-8063, hsa-miR-8064, hsa-miR-8069,
hsa-miR-8070, hsa-miR-8075, hsa-miR-8079, hsa-miR-8081, hsa-miR-8085, hsa-miR-8089, hsa-miR-8485, hsa-miR-873-5p, hsa-miR-876-3p, hsa-miR-877-3p, hsa-miR-877-5p, hsa-miR-889-5p, hsa-miR-892b, hsa-miR-892c-5p, hsa-miR-9-5p, hsa-miR-92a-1-5p, hsa-miR-92a-2-5p, hsa-miR-92a-3p, hsa-miR-92b-5p, hsa-miR-93-3p, hsa-miR-93-5p, hsa-miR-937-5p, hsa-miR-939-3p, hsa-miR-939-5p, hsa-miR-940,
hsa-miR-942-5p, hsa-miR-944, hsa-miR-95-5p, hsa-miR-98-5p, hsa-miR-99a-5p
